Pathway: Oxprenolol Action Pathway
Species: Rattus norvegicus
Database: PathWhiz, Enrichment Map gene sets
Identifier: PW000372
Note: members projected from human orthologs

Genes (39):
- Kcnh2 (potassium voltage-gated channel subfamily H member 2)
- Kcnj3 (potassium inwardly-rectifying channel, subfamily J, member 3)
- Kcnj8 (potassium inwardly-rectifying channel, subfamily J, member 8)
- Kcnj5 (potassium inwardly-rectifying channel, subfamily J, member 5)
- Slc8a1 (solute carrier family 8 member A1)
- Atp1a3 (ATPase Na+/K+ transporting subunit alpha 3)
- Adrb1 (adrenoceptor beta 1)
- Kcna5 (potassium voltage-gated channel subfamily A member 5)
- Kcnj11 (potassium inwardly-rectifying channel, subfamily J, member 11)
- Kcnq1 (potassium voltage-gated channel subfamily Q member 1)
- Scn5a (sodium voltage-gated channel alpha subunit 5)
- Snta1 (syntrophin, alpha 1)
- Abcc9 (ATP binding cassette subfamily C member 9)
- Cacna1h (calcium voltage-gated channel subunit alpha1 H)
- Cacna1g (calcium voltage-gated channel subunit alpha1 G)
- Cacnb1 (calcium voltage-gated channel auxiliary subunit beta 1)
- Atp1b3 (ATPase Na+/K+ transporting subunit beta 3)
- Tpm2 (tropomyosin 2)
- Kcnk1 (potassium two pore domain channel subfamily K member 1)
- Kcne1 (potassium voltage-gated channel subfamily E regulatory subunit 1)
- Atp1a2 (ATPase Na+/K+ transporting subunit alpha 2)
- Atp2a2 (ATPase sarcoplasmic/endoplasmic reticulum Ca2+ transporting 2)
- Cacna1c (calcium voltage-gated channel subunit alpha1 C)
- Atp1a1 (ATPase Na+/K+ transporting subunit alpha 1)
- Chrm2 (cholinergic receptor, muscarinic 2)
- Kcnd3 (potassium voltage-gated channel subfamily D member 3)
- Atp1b1 (ATPase Na+/K+ transporting subunit beta 1)
- Hcn4 (hyperpolarization activated cyclic nucleotide-gated potassium channel 4)
- Cacna2d2 (calcium voltage-gated channel auxiliary subunit alpha2delta 2)
- Kcnj4 (potassium inwardly-rectifying channel, subfamily J, member 4)
- Dlg1 (discs large MAGUK scaffold protein 1)
- Atp1a4 (ATPase Na+/K+ transporting subunit alpha 4)
- Kcne2 (potassium voltage-gated channel subfamily E regulatory subunit 2)
- Fxyd2 (FXYD domain-containing ion transport regulator 2)
- Atp1b2 (ATPase Na+/K+ transporting subunit beta 2)
- Kcnj2 (potassium inwardly-rectifying channel, subfamily J, member 2)
- Abcc8 (ATP binding cassette subfamily C member 8)
- Prkaca (protein kinase cAMP-activated catalytic subunit alpha)
- Sntb1 (syntrophin, beta 1)
